# optic cup formation involved in camera-type eye development

Organism: Danio rerio
Source: Gene Ontology annotations
Aspect: biological process
Evidence codes: IMP mutant phenotype

The developmental process pertaining to the initial formation of the optic cup, a two-walled vesicle formed from the optic vesicle.

Genes annotated directly (1):
- mib1 (MIB E3 ubiquitin protein ligase 1): acts upstream of or within, IMP PMID:9007241

Identifier: GO:0003408
Parent terms: is a anatomical structure formation involved in morphogenesis; part of optic cup morphogenesis involved in camera-type eye development
